L-aspartate oxidase activity
Arabidopsis thaliana, Gene Ontology annotations

Catalysis of the reaction: L-aspartate + O2 = iminosuccinate + H2O2. Can also use fumatate as electron acceptor under anaerobic conditions, yielding succinate.

Identifier: GO:0008734
Parent terms: is a L-amino-acid oxidase activity
Aspect: molecular function
Evidence codes: EXP inferred from experiment; IBA biological aspect of ancestor; IEA electronic annotation

Genes annotated directly (1):
- AO (L-aspartate oxidase): enables, EXP PMID:16698895; IEA; IBA
